negative regulation of intrinsic apoptotic signaling pathway in response to hydrogen peroxide
Homo sapiens, Gene Ontology annotations

Any process that stops, prevents or reduces the frequency, rate or extent of intrinsic apoptotic signaling pathway in response to hydrogen peroxide.

Identifier: GO:1903751
Synonyms: down regulation of hydrogen peroxide-induced intrinsic apoptotic signaling pathway; down regulation of intrinsic apoptotic signaling pathway in response to H2O2; down regulation of intrinsic apoptotic signaling pathway in response to hydrogen peroxide; down-regulation of hydrogen peroxide-induced intrinsic apoptotic signaling pathway; down-regulation of intrinsic apoptotic signaling pathway in response to H2O2; down-regulation of intrinsic apoptotic signaling pathway in response to hydrogen peroxide
Parent terms: is a negative regulation of hydrogen peroxide-mediated programmed cell death; is a negative regulation of oxidative stress-induced intrinsic apoptotic signaling pathway; is a regulation of intrinsic apoptotic signaling pathway in response to hydrogen peroxide
Regulates: negatively regulates intrinsic apoptotic signaling pathway in response to hydrogen peroxide
Child terms with annotated genes: negative regulation of hydrogen peroxide-induced neuron intrinsic apoptotic signaling pathway (3)
Aspect: biological process
Evidence codes: IDA direct assay; IEA electronic annotation; IGI genetic interaction; ISS sequence or structural similarity

Genes annotated directly (7):
- PINK1 (PTEN induced kinase 1): involved in, IDA PMID:17579517
- CA3 (carbonic anhydrase 3): involved in, IEA
- MIR92A1 (microRNA 92a-1): involved in, ISS (occurs in vascular associated smooth muscle cell)
- TRAP1 (TNF receptor associated protein 1): involved in, ISS PMID:17579517
- MIR133A1 (microRNA 133a-1): involved in, ISS (occurs in cardiac muscle cell)
- RACK1 (receptor for activated C kinase 1): involved in, IGI with PARK7 PMID:24947010; IEA
- PARK7 (Parkinsonism associated deglycase): involved in, IDA PMID:24947010; IEA

Further genes annotated to more specific terms (1):
- AKT1 (AKT serine/threonine kinase 1)
